Set: skeletal muscle tissue regeneration
Species: Homo sapiens
Database: Harmonizome dataset GO Biological Process Annotations
Description: The regrowth of skeletal muscle tissue to repair injured or damaged muscle fibers in the postnatal stage. (Gene Ontology, GO_0043403)
Link: http://amigo.geneontology.org/amigo/term/GO:0043403
Set type: biological process
Association: gene-biological process associations from curated gene annotations
Measurement: association by literature curation

Genes (11):
SOX15, CFLAR, PAX7, MYF6, MTPN, MSTN, LARGE1, GPX1, GJA1, ENO3, EYS
